Cell type: Langerhans cell, Esophagus, Esophageal Cancer
Species: Homo sapiens
Database: CellMarker 2.0
Cell Ontology: CL:0000453
Papers: A pan-cancer single-cell transcriptional atlas of tumor infiltrating myeloid cells. Cell 2021 (PMID 33545035)
Tissue: Esophagus
Condition: Esophageal Cancer

Marker genes (2):
- CD1A (CD1a molecule): experiment (PMID 33545035)
- CD207 (CD207 molecule): experiment (PMID 33545035)
